Organism: Danio rerio
Source: Gene Ontology annotations
Aspect: molecular function
Evidence codes: IBA biological aspect of ancestor

Genes annotated directly (1):
- pdgfrb: enables, IBA

GO term: platelet-derived growth factor beta-receptor activity
Combining with platelet-derived growth factor isoform PDGF-BB or PDGF-AB to initiate a change in cell activity.
Identifier: GO:0005019
Synonyms: PDGF beta-receptor activity
Parent terms: is a platelet-derived growth factor receptor activity
